Relations of Homo sapiens MGAT5B in MSigDB transcription factor motif sets, through Pathway Commons

MGAT5B has its expression controlled by CUX1; PBX1; POU2F1; REST; SOX9; SP1; TCF3.